Organism: Candida albicans SC5314
Source: Gene Ontology annotations
Aspect: molecular function
Evidence codes: IBA biological aspect of ancestor

Genes annotated directly (1):
- SMT3 (SUMO family protein): enables, IBA

Further genes annotated to more specific terms (12):
- CAALFM_C702630WA (uncharacterized protein)
- CAALFM_C103400WA (uncharacterized protein)
- ECM21 (Ecm21p)
- RIM8 (Rim8p)
- CDC53 (cullin)
- ROD1 (Rod1p)
- NPL4 (Npl4p)
- RTT101 (cullin)
- CAALFM_CR00370WA (cullin)
- CAALFM_C603180CA (uncharacterized protein)
- CAALFM_C110420CA (uncharacterized protein)
- CAALFM_C306810WA (anaphase promoting complex subunit 2)

GO term: ubiquitin-like protein ligase binding
Binding to a ubiquitin-like protein ligase, such as ubiquitin-ligase.
Identifier: GO:0044389
Synonyms: E3 protein ligase binding; small conjugating protein ligase binding
Parent terms: is a enzyme binding
Child terms with annotated genes: ubiquitin protein ligase binding (12)
